Organism: Mus musculus
Source: miEAA, miRWalk GO mature

microRNAs (9):
mmu-miR-106b-5p, mmu-miR-17-5p, mmu-miR-200a-3p, mmu-miR-20a-5p, mmu-miR-324-3p, mmu-miR-340-5p, mmu-miR-425-5p, mmu-miR-9-5p, mmu-miR-93-5p

microRNA set: GO0060439 trachea morphogenesis
